# Noonan Syndrome

Organism: Homo sapiens
Source: Enrichr library DisGeNET
Set type: genes associated with a disease
Resource: https://www.disgenet.org

Genes (60):
- A2ML1 (alpha-2-macroglobulin like 1)
- ACP1 (acid phosphatase 1)
- APAF1 (apoptotic peptidase activating factor 1)
- AR (androgen receptor)
- ARHGEF2 (Rho/Rac guanine nucleotide exchange factor 2)
- ATR (ATR checkpoint kinase)
- BRAF (B-Raf proto-oncogene, serine/threonine kinase)
- CBL (Cbl proto-oncogene)
- CBLL2 (Cbl proto-oncogene like 2)
- CD53 (CD53 molecule)
- CEP63 (centrosomal protein 63)
- CPAP (centrosome assembly and centriole elongation protein)
- DTX1 (deltex E3 ubiquitin ligase 1)
- ELK1 (ETS transcription factor ELK1)
- EPHA2 (EPH receptor A2)
- EPHB2 (EPH receptor B2)
- FHL1 (four and a half LIM domains 1)
- GH1 (growth hormone 1)
- GPNMB (glycoprotein nmb)
- HRAS (HRas proto-oncogene, GTPase)
- KAT6B (lysine acetyltransferase 6B)
- KRAS (KRas proto-oncogene, GTPase)
- LZTR1 (leucine zipper like post translational regulator 1)
- MAP2K1 (mitogen-activated protein kinase kinase 1)
- MAP2K2 (mitogen-activated protein kinase kinase 2)
- MAP2K7 (mitogen-activated protein kinase kinase 7)
- MAPK1 (mitogen-activated protein kinase 1)
- MAPK3 (mitogen-activated protein kinase 3)
- MIR223 (microRNA 223)
- MPZL1 (myelin protein zero like 1)
- MUL1 (mitochondrial E3 ubiquitin protein ligase 1)
- NF1 (neurofibromin 1)
- NRAS (NRAS proto-oncogene, GTPase)
- PDGFRB (platelet derived growth factor receptor beta)
- PRICKLE1 (prickle planar cell polarity protein 1)
- PRKN (parkin RBR E3 ubiquitin protein ligase)
- PTEN (phosphatase and tensin homolog)
- PTPN1 (protein tyrosine phosphatase non-receptor type 1)
- PTPN11 (protein tyrosine phosphatase non-receptor type 11)
- PTPRU (protein tyrosine phosphatase receptor type U)
- RAF1 (Raf-1 proto-oncogene, serine/threonine kinase)
- RASA1 (RAS p21 protein activator 1)
- RASA2 (RAS p21 protein activator 2)
- RASGRF1 (Ras protein specific guanine nucleotide releasing factor 1)
- REG1A (regenerating family member 1 alpha)
- RIT1 (Ras like without CAAX 1)
- ROR2 (ROR family WNT receptor 2)
- RPS6KA3 (ribosomal protein S6 kinase A3)
- RRAS (RAS related)
- SGSM3 (small G protein signaling modulator 3)
- SHOC2 (SHOC2 leucine rich repeat scaffold protein)
- SIRPA (signal regulatory protein alpha)
- SLC25A3 (solute carrier family 25 member 3)
- SLC2A4RG (SLC2A4 regulator)
- SOS1 (SOS Ras/Rac guanine nucleotide exchange factor 1)
- SOS2 (SOS Ras/Rho guanine nucleotide exchange factor 2)
- STAT3 (signal transducer and activator of transcription 3)
- STAT5A (signal transducer and activator of transcription 5A)
- STAT5B (signal transducer and activator of transcription 5B)
- ZHX2 (zinc fingers and homeoboxes 2)
